GO term: auditory receptor cell stereocilium organization
Species: Macaca mulatta
Database: Gene Ontology annotations
Description: A process that is carried out at the cellular level which results in the assembly, arrangement of constituent parts, or disassembly of a stereocilium. A stereocilium is an actin-based protrusion from the apical surface of auditory hair cells.
Identifier: GO:0060088
Synonyms: auditory receptor cell stereocilium organisation
Parent terms: is a inner ear receptor cell stereocilium organization; part of auditory receptor cell morphogenesis
Aspect: biological process
Evidence codes: IBA biological aspect of ancestor; IEA electronic annotation; ISS sequence or structural similarity

Genes annotated directly (6):
- CLRN2 (clarin 2): involved in, IEA
- MYO3B (myosin IIIB): involved in, IEA
- PLS1 (plastin 1): involved in, IEA
- SOD1 (superoxide dismutase 1): involved in, ISS
- TPRN (taperin): involved in, IBA
- WHRN (whirlin): involved in, IBA
